# AKT2 (AKT serine/threonine kinase 2)

Organism: Homo sapiens
Source: KEA3, PhosD.All library
Content: substrates predicted by PhosD

Predicted substrates (382):
TRIM27 BAZ1B JAK2 MAP3K3 IRS1 RNF14 CTNNB1 BPTF NLK FGFR1 ESR1 DVL3 ARMC8 NOTCH3 NFKB1 H2AX CHUK CARD11 AIRE MPHOSPH8 PGR ASB15 KDM4B MAP3K14 L3MBTL3
CAND1 MAP2K7 KIF1A OSTF1 RAPGEF2 DLG5 CDK1 CSNK1A1 NR2C1 STAP2 CDK7 DTX3 STEAP4 PHLPP2 SSB NR0B2 AURKB PRKACA H2BC26 PDLIM1 H2BC3 NR5A1 MTA1 RARA GATAD2B
MACROH2A1 KANK1 NFKBIB NSD1 DVL2 NFKBIE CTBP1 NR2F1 EGFR SH3RF1 H2AZ1 EHMT1 ESRRA HSD17B10 MPP3 PAK1 MAP3K2 ALK EPHA2 SGK3 THRB UNC45A LCK RIPK1 SNX27
SOS2 HNF4A CBR1 ASB16 MLLT10 RBX1 TRIM25 PPIA RPS6KA3 PTK7 LRRK2 MAPK7 JADE1 BCL3 TRIM28 HTT RLIM SRC UHRF2 CTNND2 BARD1 MYLK2 FER IKBKE CUL2
IRF3 PHF8 TNIK MSN AKAP13 RPTOR PKP2 IRS2 VDR PICK1 CAMK2B IRF7 H1-2 PRX ERN1 ZFYVE9 KMT2A MAGI2 MAP3K4 IRAK1 PRKCQ NHERF1 PRKAA2 AR UBA1
MAP2K6 SCYL3 KMT2D GTF2H1 TRIM24 MAPK13 PRKDC SCYL2 FLT1 RAG1 AURKC IRF5 MAPK14 CBL TRRAP GLYR1 NSD2 IPO4 TAF2 PSMD9 TP73 NUMB CDK17 NR1H4 CLTCL1
LATS2 HDAC6 IKBKB NOTCH1 NFKB2 RBCK1 BTK SASH1 VAV3 MAGI1 EIF2AK2 ROCK1 PRP4K NHERF2 NFYC DCAF1 WWOX CDK2 KDM4C SF3B1 TRIP12 EIF4G1 APC2 AHNAK CHD4
EPB41L5 NF2 DAB2IP SRPK2 RANBP2 PPARG RPA2 PHF1 FES TSSK6 HTRA2 FOXO1 PYGO1 AURKA KDM1A H3C13 PIK3CA MAPK1 BIRC3 SPTBN1 NR0B1 MAP3K1 NFKBIA IRF1 H3-4
TSC2 MMS19 SMARCC2 TAX1BP3 H2AC4 APPL1 TGFBR2 KDM5A CUL4B SOS1 CLTC MTA2 RAF1 TBK1 CSNK2A1 DAXX CDK9 MTOR FANCL NR4A1 PRKCI STRADB NOC2L SRPK1 RRP12
KDR GRK5 KPNA3 CHD3 PAX8 CDK11B COPS3 NEK2 BMPR2 DYRK1A FOXO3 KAT6A RXRA FYN CSNK1D KDM5B CDKN2A HNF4G LDHB BIRC2 H2AC20 PRKG1 EZR DPF2 RDX
STUB1 MAP2K4 ACVRL1 GAPDH ERBB4 PHF20L1 PRKCZ AP3D1 FOXG1 CAMK4 H1-1 DECR1 BRCA1 CHEK1 XPO1 IGF1R PRKCA CDK6 GATAD2A ING4 MAPKAPK2 PARD3 ERBIN MAPK12 LATS1
RPS6KA1 ASH1L E2F1 NR2F6 TGFBR1 TRAF5 DVL1 CDK8 CSNK1E USP9X MKNK2 MAP2K3 GRIP1 ING1 DLG1 XIAP H4C16 MNAT1 MAPK3 TRIM40 RIPK3 TRAF4 PTK2 RPS6KA5 RYK
PPID PAK6 RFX4 CUL3 RGS3 PSMD11 MYO7A MAP3K6 KDM2B STK39 EIF4G3 FOXO4 MAP3K8 MAP3K11 ACVR1B HTRA1 ESR2 FERMT2 JUP PTPN13 CBLL1 TRAF2 TRIM32 AKT2 EHMT2
PHF20 RIPK2 ZDHHC17 PIAS3 CDK5 GZMM CAMK1 UHRF1 BIRC7 TTC3 NR5A2 COPS2 TRAF6 MET THRA CENPA GSK3B PML H3C1 RNF31 MYBBP1A TTN MAP3K7 NR2C2 MAPK11
PLK1 SGK1 TRIM59 CUL4A TBP DHRS2 ARHGEF15 MAPK8 CTNND1 TRAF3 PLD2 CUL1 MTA3 TRIM8 MAPK9 MAP3K5 RBBP6 IFRD1 UBR7 ABL1 SHC1 PRKCD ERBB2 APC PTPN14
L3MBTL1 TP63 AKT1 PRKCB PPIE SFMBT1 MAPK10
